microRNA set: circPSMC3
Species: Homo sapiens
Database: miEAA, NPInter mature

microRNAs (1):
hsa-miR-296-3p
